Organism: Caenorhabditis elegans
Source: Alliance of Genome Resources disease annotations
Evidence codes: IEA electronic annotation

Associated genes (1):
- unc-104 (Kinesin-like protein unc-104): implicated via orthology, IEA based on KIF1A (Hsa)

Disease: NESCAV syndrome
An autosomal dominant intellectual developmental disorder that has material basis in an autosomal dominant mutation of the KIF1A gene on chromosome 2q37.3.
Identifier: DOID:0070039
Synonyms: autosomal dominant intellectual disability 9; autosomal dominant mental retardation 9; autosomal dominant non-syndromic intellectual disability 9; MRD9; NESCAVS; neurodegeneration and spasticity with or without cerebellar atrophy or cortical visual impairment
Parent terms: is a autosomal dominant intellectual developmental disorder
